utilization of carbon source: absent (sucrose)
Candida albicans SC5314, Candida Genome Database phenotype annotations

Parent terms: is a utilization of carbon source: absent

Genes whose perturbation gives this phenotype (1):
- SUC1 (transcription factor): unspecified, unknown ploidy, classical genetics PMID:1974885
